Organism: Mus musculus
Source: Mouse Genome Informatics, Mammalian Phenotype annotations of single-gene genotypes

Genes whose perturbation gives this phenotype (9):
- Unc79 (unc-79 homolog): Unc79<Lwt>/Unc79<+> PMID:20714347
- Adh1 (alcohol dehydrogenase 1 (class I)): Adh1<tm1Gdu>/Adh1<tm1Gdu> PMID:10358022
- Gabrb1 (gamma-aminobutyric acid type A receptor subunit beta 1): Gabrb1<m1Qnma>/Gabrb1<+> PMID:24281383
- Aldh2 (aldehyde dehydrogenase 2, mitochondrial): Aldh2<Gt(OST7285)Lex>/Aldh2<Gt(OST7285)Lex> PMID:17010132; Aldh2<tm1.1Mak>/Aldh2<+> PMID:26150517; Aldh2<tm1.1Mak>/Aldh2<tm1.1Mak> PMID:26150517
- Alk (anaplastic lymphoma kinase): Alk<tm1Swm>/Alk<tm1Swm> PMID:21799923
- Drd3 (dopamine receptor D3): Drd3<tm1Dac>/Drd3<tm1Dac> PMID:11988344
- Cacna1b (calcium channel, voltage-dependent, N type, alpha 1B subunit): Cacna1b<tm1Hssh>/Cacna1b<tm1Hssh> PMID:15525770
- Fyn (Fyn proto-oncogene, Src family tyrosine kinase): Fyn<tm1Yik>/Fyn<tm1Yik> PMID:9381182
- Prkcg (protein kinase C, gamma): Prkcg<tm1Stl>/Prkcg<tm1Stl> PMID:10195808

Further genes annotated to more specific terms (8):
Drd4, hipr, Htr6, Pomc, Ppp1r1b, Slc6a1, tmgc12, tmgc20

Phenotype: enhanced behavioral response to alcohol
increased sensitivity to alcohol resulting in a behavioral response, such as induced hyperactivity or stereotypic behavior, or decreased dosage threshold for the appearance of the behavioral response
Identifier: MP:0009751
Synonyms: enhanced behavioural response to alcohol
Parent terms: is a enhanced behavioral response to addictive substance; is a abnormal behavioral response to alcohol
Child terms with annotated genes: hyperactivity elicited by ethanol administration (8)
